microRNA set: SETD9
Species: Homo sapiens
Database: miEAA, miRTarBase mature

microRNAs (25):
- hsa-miR-1207-3p
- hsa-miR-1252-5p
- hsa-miR-1827
- hsa-miR-302f
- hsa-miR-3664-3p
- hsa-miR-3929
- hsa-miR-4478
- hsa-miR-4635
- hsa-miR-4649-3p
- hsa-miR-4680-3p
- hsa-miR-4695-5p
- hsa-miR-4699-3p
- hsa-miR-485-5p
- hsa-miR-510-5p
- hsa-miR-512-5p
- hsa-miR-6126
- hsa-miR-665
- hsa-miR-6808-5p
- hsa-miR-6864-5p
- hsa-miR-6884-5p
- hsa-miR-6893-5p
- hsa-miR-7160-5p
- hsa-miR-873-5p
- hsa-miR-93-3p
- hsa-miR-940
